spondylocostal dysostosis 3
Rattus norvegicus, Alliance of Genome Resources disease annotations

A spondylocostal dysostosis that has material basis in homozygous or compound heterozygous mutation in the LFNG gene on chromosome 7p22.3.

Identifier: DOID:0112361
Synonyms: SCDO3; spondylocostal dysostosis 3, autosomal recessive
Parent terms: is a Spondylocostal Dysostosis, Autosomal Recessive
Evidence codes: IEA electronic annotation

Associated genes (1):
- Lfng (LFNG O-fucosylpeptide 3-beta-N-acetylglucosaminyltransferase): implicated via orthology, IEA based on LFNG (Hsa)
